OTX1 (orthodenticle homeobox 1)
Homo sapiens, ChIP-Atlas target genes

Method: ChIP-seq peaks within 1 kb of the transcription start site, averaged over public experiments; at most 1,000 genes are listed

Genes ranked by mean peak score (974):
WDR74, SIRT4, DNAJB4, YJU2, CASC3, FABP6, MTRNR2L2, POLDIP3, HEXIM1, GPR137, TTI2, NUP155, C12orf57, MPND, SPATC1L, P4HB, CYP4F11, DDAH2, GBA1, OPLAH, SYNCRIP, STAT6, PPP6R3, BAG6, ARID4A,
MTRNR2L8, NUP214, ANXA2, LZTR1, ARFGEF2, CLIC1, PCGF3, H1-2, FCHSD2, TRAPPC9, H2BC5, SPACA6, PRAME, BRD7, ECE1, HDDC2, GSTA4, SRSF3, H2BC4, H2AC6, RTL10, P2RX6, GNB1L, WSB2, TPR,
ODR4, EIF1, LSM8, SMAP2, TSC22D4, MYL6, SCAMP3, MRPL40, HIRA, POLR2J3, SPRING1, RNFT2, MSH4, GAL3ST4, SELENOH, C17orf58, H2BC15, H2AC15, SRSF7, SMG7, LGR6, ZSCAN31, ZCCHC24, CNOT6, BCL9,
IQUB, POFUT4, CEP192, UFD1, CDC45, ERAP1, KLHL26, CABIN1, STX6, SF3A3, DOLPP1, ZNF574, WASF2, H4C8, SSBP1, ZC3H10, TAF12, KHDRBS1, EFHB, TIMM17A, TFPT, PRPF31, FAM86B1, NXF1, MGAT1,
H4C3, MED15, NDUFS3, KBTBD4, MRPL27, EME1, TMEM248, MOV10, NUF2, CDK12, SRRT, NOTCH2NLA, ARL15, H2AC17, UFSP1, SKAP2, CCNI, NRSN2, HSP90AB1, INTS7, DTL, NOL8, KDM4A, CENPP, CAMK2N1,
LEMD2, HTR5A, PTP4A2, TRIP4, SOCS5, CEP85L, TRMO, POTEF, H2BC11, H2AC11, ATP5F1E, KLHL20, TSLIG1, RBBP4, NDUFA2, IK, IFNAR1, BABAM1, RBBP5, MRPS15, NDUFAB1, DVL2, TRUB2, PAXBP1, MYLIP,
COQ4, MRPL53, WASHC2C, SLC24A1, MRPL1, INTS14, CCAR2, RSRP1, USP17L5, USP17L30, USP17L29, USP17L28, USP17L27, USP17L26, USP17L25, USP17L24, GBP1, EBAG9, ZCWPW1, MEPCE, NME1-NME2, NME1, THAP5, NOP16, HIGD2A,
DNAJB9, TSPOAP1, NUTM1, NOP10, CAP1, PRRG2, NOSIP, TMEM98, AKAP8, UGP2, OR8G2P, MRPS18B, NAGLU, NFYC, CRKL, TRIM44, STOM, SETD5, BMS1, SUPT7L, SLC4A1AP, RIMBP3C, RIMBP3B, MARCHF2, ATXN7L2,
WARS2, NOL7, KMT2E, CZIB, BCL6, ANKRD17, MOB1B, CHD4, ETS2, ZYG11B, KPNB1, PSMG1, ASCC1, ANAPC16, DYNC2I2, FBXW2, B3GNT8, RAB5A, DGCR8, ADAR, TNPO3, CUL3, MARCHF7, ZNF561, SYCE2,
LOC389831, ZMYM3, STX18, PRPF40A, ARL6IP6, NUFIP2, TOR1AIP1, SLC35E2A, POLD1, HDGFL2, PPIL2, BRD3OS, TAMM41, SPG11, DHX9, LEKR1, PNPO, LUC7L2, GDF11, CDON, PPP1R11, ETFB, CTNNB1, THAP7, H3C13,
H2BC18, GORASP2, ITSN1, CRYZL1, TOP3B, MAPK1, GTF2H4, CSDE1, SZT2, MED8, IPO13, H4C2, CUL7, UTP4, KLHL12, KDM3A, GORAB, DERPC, CHTF8, FIZ1, KAT5, ADARB1, CRTC2, CYREN, UBE2I,
RBM8A, FMC1-LUC7L2, FMC1, TOX4, RAB2B, SAE1, RPSA, RBM34, RPL37, PSMD5, THNSL1, BCLAF1, TMEM209, STX16, DCAF10, MEMO1, ZSCAN22, MCOLN1, GAGE2C, GAGE2B, GAGE2A, BAGE4, BAGE3, BAGE, GOLIM4,
TNFSF9, EED, SLC35A2, MMADHC, HK1, FOXK1, C22orf39, NAT10, WTAP, SOD2, NR1H3, ACP2, ZMPSTE24, GABPA, ATP5PF, PHF19, FBXW4, CIMIP5, RNPEP, LATS1, PRRC2A, TM2D2, STK40, C1orf174, ADAM9,
ZNF74, ZNF391, GHITM, USP17L18, USP17L11, RILP, NDUFS7, ZDHHC17, GAGE8, GAGE2E, GAGE2D, GAGE13, MRPL45, GP1BB, TAOK1, SNRPE, CETN3, KRIT1, ANKIB1, UBE2QL1, DHDDS, SUMF2, SPDYE14, SPDYE10, SIRT5,
TSG101, EP300, C11orf65, TBC1D30, SCYL3, GNS, B3GALT4, TMEM242, GTF2H2C, GTF2H2, GTF3C6, FAM222B, ARHGAP6, WHR1, PRDX1, ITPR1, DXO, ESYT2, OCIAD1, MTF1, GTPBP10, RAB11A, RAB5B, PRKAR1A, LOC101927572,
ALKBH6, SNRPD2, QPCTL, MR1, ERICH6, EIF2D, ANP32E, RGL1, ARPC5, G0S2, ACTN2, AP1G1, SLC35F5, RAD23A, JOSD2, ITGB3BP, EFCAB7, TLK1, CYB5R4, SEM1, MDGA1, CBLL1, EIF4G2, LEPROTL1, HNRNPA0,
HERC1, TOE1, TCAIM, PBLD, MUTYH, HNRNPH3, DUSP10, PHACTR4, CCDC66, ACYP2, SFSWAP, METTL13, ZSCAN25, RAPGEF2, SEC24C, KCNH2, STXBP3, RPL15, NKIRAS1, EIF2AK3, DMAP1, HEMK2, MAP4, IFTAP, BBS12,
PPARGC1A, OBSL1, INHA, ABCA3, WDR1, TTC33, NPAS4, MKRN3, H4C11, CATSPERG, PTPDC1, HDAC1, DDX5, RIN3, MRPS28, MAPK1IP1L, HIGD2B, BBS4, ZNF250, MECOM, SMN2, SMN1, RPA2, CAPRIN1, PTGS1,
OXSR1, VPS26A, SAP30L, NBPF1, DRC4, ADGRG1, ZNF497, ZBTB3, TOMM40, POTEE, EFHC1, DUS3L, UTP11, SLC25A6, GOPC, AUNIP, ZFC3H1, UFC1, THAP2, PAICS, USP17L15, TMEM191B, NSUN4, FASTKD4, QTMAN,
FBXL12, C1QL4, ZNF425, ZNF398, RIF1, HNRNPH1, CHEK1, PPP2R5B, UBN2, THUMPD3, GMNN, CCDC71L, APTX, ZNF274, SHISA5, RICTOR, DNAJB12, CYCS, BCAS3, ALG1, ORAI3, MRPL39, KRABD2, TMEM259, SNRPF,
PIK3R3, MARCHF4, FOXS1, SNRNP25, SERINC4, POLR3K, NBN, HYPK, ZFP91, ZBTB45, TRIM56, TEFM, SRSF6, RPS8, PPP5D1P, GOSR1, CCDC12, CALM3, ABT1, VARS2, GFUS, SLX9, EVI5, CHD1, CALM2,
USP17L17, PEAK1, HMG20A, DPM3, CCT2, SLC29A3, SELL, RPL5, PKD1, LRCH3, IFRD1, GDAP1, DLD, ARSA, ZC3H6, STAM2, NEU1, COA7, ZNF280A, TSPAN31, TMEM267, FYRD1, RC3H1, MPC2, DCAF6,
ZNF28, UCP2, RPS19, NECAB2, GABPB2, CDIPT, ZNG1E, ZNG1C, ZFP62, USPL1, SLC35A3, RBM42, PARL, HMGB1, DYRK1B, CD2BP2, PPWD1, CENPK, WIPF2, SEC22B, SCRN3, RBKS, PDE12, MMAA, MED23,
KAT6B, CNOT6L, CIRSR, BABAM2, HPN, RIMOC1, DYNLT2B, SEPTIN5, RPS20, NUP205, FBRS, EIF1AD, CSKMT, C11orf98, BANF1, WBP1L, SLC35E2B, ZNF621, WDR24, RPS6, PDE4C, MPV17, DNAJB14, CIZ1, AKR1A1,
SNRPC, POLA1, PIGBOS1, PIGB, NUBP1, DSTYK, ARL2, SNAP47, PRKCI, MLF1, LARP4, JMJD4, INTS12, GSTCD, DDX3X, ASH1L, AGO3, TTC21B, DYNLT2, RAD52, NPM1, LAPTM4A, KHDC4, INTS2, FAM133B,
ERMARD, CCDC124, CACYBP, C2orf42, AURKAIP1, ZNF300, USF1, TAF7, SPRY3, SLC3A2, LTN1, BROX, AIDA, ZSCAN20, TGM2, SETDB1, MZF1, ITFG2, H2BC21, H2AC21, H2AC20, FEM1A, FBXL19, BICD2, ZBTB4,
SS18, SRFBP1, RPL41, POLR2A, DPY19L4, ZC3HC1, PPIH, MRPS14, FAM168A, EXOSC6, CNOT4, YWHAB, WDFY3, NRAS, LMAN2, TMEM18, TFCP2, MVK, CHMP7, AQR, PUS10, PEX13, MKS1, CCDC59, SRRM1,
POMK, NMNAT1, LZIC, H4C15, H4C14, GCDH, CCN1, TNS2, SPRED1, PSME3, PDE4A, ADSS1, ZNF780A, ZNF615, HOMER1, FBXO4, FBXL13, ARMC10, RHOT1, RGL2, MDN1, MDM4, DEDD, ABCF1, RBSN,
RBM28, RABEP2, PHF1, PAK1IP1, MRTO4, LAMTOR4, HNRNPF, HBQ1, ESCO1, EMC1, DCP1A, CIC, CCDC174, C6orf52, WDR36, SUCO, SLC25A16, PRKRIP1, OGA, NUP107, MRNIP, ARRB1, VIPAS39, TTC39A, IFT56,
THOC3, RPS7, PAIP2, GTF2H2C_2, CLK4, ALKBH3, AHSA1, UBE2Z, UBE2L3, TBC1D19, GPBP1, EFCAB13, ATP5MC3, TMEM128, TMED1, SNRNP35, RRP15, RNPS1, RAB7B, NAA60, MTHFD2L, GET4, COL6A1, ZNF408, UBP1,
SLC33A1, MUS81, GLUL, CUL5, CHMP2A, CCZ1B, ARHGAP1, ALDOA, ZSCAN30, YBEY, SMIM15, RNF130, MTERF1, MCM3AP, KLF6, JMJD1C, ERBIN, DAP, CNTROB, TTF2, TRNT1, TRIB3, TNRC6B, ST7L, SP3,
NUP133, DLAT, CAPZA1, ANKRD13D, TMEM126A, PGGT1B, MKLN1, GPSM3, BRPF1, ADK, ZNF417, SP8, SNRPB, PWWP2A, NDUFB2, H4C12, AARS1, ZNF768, TIMM13, RPF1, MRPL55, DRG2, C1orf74, ZNF444, TGOLN2,
TCF4, SUPT3H, SKIDA1, MTBP, MRPL13, MIA3, LTA4H, KBTBD3, FGGY, AP3S1, AASDHPPT, ZNF850, ZNF585A, SLC45A2, PPFIA4, MTHFR, ETAA1, CSTF2T, CLCN6, ARPP19, ZBTB37, YME1L1, UNK, UGDH, UBE2B,
SAV1, REXO4, MAPK8IP3, HNRNPA3, GIPR, DLX1, CDKL3, ATP6V1G1, ZRANB2, USP49, THBS3, PHC2, NSRP1, MTX1, MORF4L1, COQ10B, ADNP, ZNF487, NPTN, GOSR2, ZNF687, TDRKH, RBM12B, PPIG, PARK7,
PABPN1, P4HA1, HAGH, FAHD1, EXOSC9, DMPK, AFF4, TMEM138, SCN9A, RLF, RAB33B, MAN2C1, EDC4, DNAJC9, CYB561A3, CAMTA1, MRPS33, LMTK2, CD300A, SSBP2, RPL38, CLPB, SLC25A13, SECISBP2L, LSM5,
HES4, ERCC6L2, DNAJC28, UBE4A, TMEM101, SDCCAG8, MST1, CMTR2, CEP170, RAD50, PGBD4, MPV17L2, EMC7, BRAF, ATP5MF-PTCD1, ATP5MF, ZNF529, TAF2, STARD10, SAMD4B, RBM7, POLR3E, MOSPD3, IPO11, EHMT1,
C11orf71, ST3GAL3, PRMT2, NSA2, NDUFAF1, NCOA3, LCK, IPO8, HIGD1A, GFM2, ANXA7, ZC3H11A, NCAM2, MCRS1, KPTN, KLHL18, KIF9, DHPS, ZNF383, TIPRL, ARRDC3, ZNF24, VPS33A, UQCC1, RNF220,
RBMXL1, PRR3, KYAT3, ERCC1, SYF2, SLC25A32, DCAF13, CTNND1, ZNHIT6, ZNF165, RBL1, NDUFS5, PPP2R3B, IVNS1ABP, CCDC90B, C16orf46, WDR4, VANGL1, DYNLT4, PURB, HACL1, BTD, BTBD19, TMEM35B, RABGEF1,
LRIF1, ZNF397, ZDHHC7, CCDC138, C19orf53, ASAH2B, THAP1, PRKCSH, INPP5F, HECTD1, ODAD3, EIF4A2, CCRL2, YES1, SNUPN, COMMD1, CCT4, RRM2B, PMVK, ATP5MC1, MFN1, SMG5, MARCHF6, LENG8
